Organism: Saccharomyces cerevisiae S288C
Source: Gene Ontology annotations
Aspect: molecular function
Evidence codes: IBA biological aspect of ancestor; IDA direct assay; IEA electronic annotation; IPI physical interaction

Genes annotated directly (6):
- CNS1 (HSP70/90 family co-chaperone CNS1): enables, IDA PMID:12788914; IEA; IBA
- SBA1: enables, IEA; IBA
- SGT2 (Sgt2p): enables, IPI with HSC82 PMID:17441508; IPI with HSC82 PMID:21832041
- SHE4 (She4p): enables, IBA
- STI1: enables, IDA PMID:12525481; IDA PMID:9927435; IBA
- TEL2 (Tel2p): enables, IBA

GO term: Hsp90 protein binding
Binding to Hsp90 proteins, any of a group of heat shock proteins around 90kDa in size.
Identifier: GO:0051879
Synonyms: Hsp90 binding; Hsp90 class protein binding
Parent terms: is a heat shock protein binding
